Cysteine-type deubiquitinases (CYS-DUB)
Drosophila melanogaster, FlyBase gene groups

Identifier: FBgg0001395
Parent terms: subgroup of Deubiquitinases (DUB); subgroup of Ubiquitin-like protein cysteine proteases (CULP)
Child terms with annotated genes: Usp deubiquitinases (USP-DUB) (20); Uch deubiquitinases (UCH-DUB) (4); Mindy deubiquitinases (MINDY) (2); Viral tegument-like deubiquitinases (VTD) (2); Josephin deubiquitinases (JOSD-DUB) (1); Cysteine-type otu deubiquitinases (OTU-DUB-C) (5); Pppde deubiquitinases (PPPDE) (2)

Usp deubiquitinases (USP-DUB) (20):
- CYLD (Cylindromatosis)
- DUBAI (Deubiquitinating apoptotic inhibitor)
- faf (fat facets)
- not (non-stop)
- puf (puffyeye)
- scny (scrawny)
- Usp1 (Ubiquitin specific protease 1)
- Usp10 (Ubiquitin specific protease 10)
- Usp12-46 (Ubiquitin-specific protease 12/46)
- Usp14 (Ubiquitin specific protease 14)
- Usp15-31 (Ubiquitin specific protease 15/31)
- Usp16-45 (Ubiquitin specific protease 16/45)
- Usp2 (Ubiquitin specific protease 2)
- Usp20-33 (Ubiquitin specific protease 20/33)
- Usp30 (Ubiquitin specific protease 30)
- Usp32 (Ubiquitin specific protease 32)
- Usp47 (Ubiquitin specific protease 47)
- Usp5 (Ubiquitin specific protease 5)
- Usp7 (Ubiquitin-specific protease 7)
- Usp8 (Ubiquitin specific protease 8)

Uch deubiquitinases (UCH-DUB) (4):
caly, Uch, Uch-L5, Uch-L5R

Mindy deubiquitinases (MINDY) (2):
CG7332, CG14142

Viral tegument-like deubiquitinases (VTD) (2):
Vtld, CG42529

Josephin deubiquitinases (JOSD-DUB) (1):
- Josd (Josephin domain containing)

Cysteine-type otu deubiquitinases (OTU-DUB-C) (5):
- trbd (trabid)
- CG4968 (uncharacterized protein)
- Yod1 (Yod1 deubiquitinase)
- CG7857 (uncharacterized protein)
- Duba (Deubiquitinating enzyme A)

Pppde deubiquitinases (PPPDE) (2):
- CG7222 (uncharacterized protein)
- CG12231 (uncharacterized protein)
